Curated Gene Ontology annotations of one organism
Evidence codes: ISS sequence or structural similarity

mitochondrial inner membrane (cellular component, GO:0005743)
- MT-CYB (Cytochrome b): located in, ISS

Organism: Planigale tenuirostris
